Gene set: APLN
Species: Homo sapiens
Database: Harmonizome dataset Pathway Commons Protein-Protein Interactions
Description: apelin. This gene encodes a peptide that functions as an endogenous ligand for the G protein coupled receptor APJ. The encoded protein is synthesized as a prepropeptide that is processed into biologically active C-terminal fragments. The peptide fragments activate different tissue specific signaling pathways that regulate diverse biological functions including fluid homeostasis, cardiovascular function and insulin secretion. This protein also functions as a coreceptor for the human immunodeficiency virus 1.[provided by RefSeq, Feb 2010] (NCBI Entrez Gene Database, 8862)
Link: http://www.ncbi.nlm.nih.gov/gene/8862
Set type: interacting protein
Association: protein-protein associations from low-throughput or high-throughput protein-protein interaction data
Measurement: association by data aggregation

Genes (3):
APLNR, GET3, MDFI
